microRNA set: GO0016853 isomerase activity
Species: Homo sapiens
Database: miEAA, miRWalk GO mature

microRNAs (29):
hsa-miR-484, hsa-miR-340-5p, hsa-miR-32-5p, hsa-miR-26b-5p, hsa-miR-18a-5p, hsa-let-7b-5p, hsa-miR-186-5p, hsa-miR-320a-3p, hsa-miR-124-3p, hsa-miR-324-5p, hsa-miR-92a-3p, hsa-miR-505-5p, hsa-miR-20a-5p, hsa-miR-3176, hsa-miR-192-5p, hsa-miR-34b-3p, hsa-miR-193b-3p, hsa-miR-1301-3p, hsa-miR-31-5p, hsa-miR-378a-3p, hsa-miR-346, hsa-miR-19b-3p, hsa-miR-196b-5p, hsa-miR-146a-5p, hsa-miR-421,
hsa-miR-335-5p, hsa-miR-23b-3p, hsa-miR-769-3p, hsa-miR-96-5p
